Gene set: HP_TONGUE_THRUSTING
Species: Homo sapiens
Database: MSigDB 2026.2.Hs, Human Phenotype Ontology
Description: Tongue thrusting. Pressing forward of the tongue in the mouth, a retained motoric habit from infantile swallowing patterns [PMID:34413610]
Exact source: HP:0100703

Members (20):
- MECP2 (methyl-CpG binding protein 2)
- MAP2K1 (mitogen-activated protein kinase kinase 1)
- BRAF (B-Raf proto-oncogene, serine/threonine kinase)
- GABBR2 (gamma-aminobutyric acid type B receptor subunit 2)
- KIF15 (kinesin family member 15)
- NTNG1 (netrin G1)
- TPR (translocated promoter region, nuclear basket protein)
- FOXG1 (forkhead box G1)
- SHANK3 (SH3 and multiple ankyrin repeat domains 3)
- KRAS (KRas proto-oncogene, GTPase)
- GLYCTK (glycerate kinase)
- UBE3A (ubiquitin protein ligase E3A)
- DDC (dopa decarboxylase)
- SMC1A (structural maintenance of chromosomes 1A)
- MAP2K2 (mitogen-activated protein kinase kinase 2)
- GRIK2 (glutamate ionotropic receptor kainate type subunit 2)
- CDKL5 (cyclin dependent kinase like 5)
- DYRK1A (dual specificity tyrosine phosphorylation regulated kinase 1A)
- OCA2 (OCA2 melanosomal transmembrane protein)
- ZSWIM6 (zinc finger SWIM-type containing 6)
